Microglial cell, Intestine
Homo sapiens, CellMarker 2.0

Cell Ontology: CL:0000129
Papers: Stem-like intestinal Th17 cells give rise to pathogenic effector T cells during autoimmunity. Cell 2021 (PMID 34875227)
Tissue: Intestine
Condition: normal

Marker genes (2):
- FCGR1A (Fc gamma receptor Ia): reported as CD64; experiment (PMID 34875227)
- ITGAM (integrin subunit alpha M): experiment (PMID 34875227)
